Organism: Homo sapiens
Source: Harmonizome dataset GO Biological Process Annotations 2025
Set type: biological process
Association: gene-biological process associations from curated gene annotations
Measurement: association by literature curation

Genes (10):
ALOX5, FOXC2, HTN1, SERPINE1, SLC12A2, SMOC2, TNF, TNFAIP3, VEGFB, XBP1

Gene list: regulation of vascular wound healing
Any process that modulates the rate, frequency, or extent of blood vessel formation when new vessels emerge from the proliferation of pre-existing blood vessels and contribute to the series of events that restore integrity to damaged vasculature. (Gene Ontology, GO_0061043)
Link: http://amigo.geneontology.org/amigo/term/GO:0061043
